RNA processing
Candida dubliniensis CD36, Gene Ontology annotations

Any process involved in the conversion of one or more primary RNA transcripts into one or more mature RNA molecules.

Identifier: GO:0006396
Parent terms: is a primary metabolic process; part of gene expression; part of RNA biosynthetic process
Child terms with annotated genes: mitochondrial RNA processing (2); RNA 5'-end processing (6); rRNA processing (27); mRNA processing (36); tRNA processing (37); RNA splicing (31); RNA 3'-end processing (8)
Aspect: biological process
Evidence codes: IEA electronic annotation

Genes annotated directly: acts upstream of or within, IEA (36):
- CD36_03570 (exosome non-catalytic core subunit)
- CD36_09950 (pseudouridine synthase)
- CD36_10210 (snoRNA-binding rRNA-processing protein)
- CD36_11790 (mitochondrial 54S ribosomal protein mL57)
- CD36_11850 (U4/U6-U5 snRNP complex subunit)
- CD36_16930 (cleavage polyadenylation factor subunit)
- CD36_17060 (uncharacterized protein)
- CD36_19380 (mitochondrial rRNA methyltransferase)
- CD36_23320 (exosome non-catalytic core subunit)
- CD36_25730 (uncharacterized protein)
- CD36_28860 (uncharacterized protein)
- CD36_29480 (rRNA (cytosine-C5-)-methyltransferase)
- CD36_31920 (polynucleotide 5'-hydroxyl-kinase)
- CD36_35563 (mRNA splicing protein)
- CD36_40920 (tRNA adenylyltransferase)
- CD36_41270 (uncharacterized protein)
- CD36_43570 (tRNA (guanosine(18)-2'-O)-methyltransferase)
- CD36_45900 (mRNA splicing protein)
- CD36_70340 (tRNA-specific adenosine deaminase)
- CD36_72250 (U6 snRNA complex subunit)
- CD36_82740 (uncharacterized protein)
- CD36_83280 (uncharacterized protein)
- CD36_83820 (cleavage polyadenylation factor subunit)
- CDL1 (Cdl1p)
- DCR1 (ribonuclease III)
- LHP1 (Lhp1p)
- MRPL3 (mitochondrial 54S ribosomal protein mL44)
- PRP39 (Prp39p)
- PRP42 (mRNA splicing protein)
- PUS4 (pseudouridine synthase)
- RCL1 (rRNA-processing endoribonuclease)
- RPR2 (ribonuclease P protein subunit)
- RRP6 (exosome component 3'-5' exonuclease)
- SMD3 (mRNA splicing protein)
- SNM1 (Snm1p)
- TRM2 (Trm2p)

Further genes annotated to more specific terms (96):
CD36_80120 CD36_51020 MTO1 BUD21 PRP3 CD36_11810 CD36_15180 CD36_82830 CD36_13300 CD36_16650 SPL1 CD36_05400 SEN15 CD36_20690 CSI2 CD36_61330 CD36_23600 PRP45 CD36_17600 SMD2 RPC11 SSU72 CD36_19430 CD36_17170 CD36_41500
CD36_81010 CD36_40790 SUV3 NCS2 RPF2 PAN3 CD36_54510 CD36_04540 CD36_10400 UTP13 CD36_20840 CD36_29570 CD36_04720 UTP18 CD36_20950 RRP15 CD36_34950 PRP8 CD36_17770 CD36_21090 PAPalpha CD36_10580 CD36_42990 SLU7 RPF1
DBR1 CD36_52900 DUS4 CD36_07670 IRE1 POP4 CD36_62480 CD36_51490 CD36_25770 CD36_45730 CD36_26050 CD36_11750 CD36_11930 CD36_65350 LAS1 CD36_32380 CD36_11670 RPP1 CD36_28330 CD36_18520 ELP3 CD36_44450 SPB1 CD36_80380 FYV5
CD36_87390 CD36_15760 SNP3 DIM1 CD36_21630 CGT1 CD36_28510 SSF1 CD36_10470 ABP140 CD36_65420 CD36_20110 ESS1 TRM1 CD36_08860 CD36_44920 RPS28B CD36_87310 MPP10 TRY2 SEN2
